# positive regulation of dendrite morphogenesis

Organism: Homo sapiens
Source: Gene Ontology annotations
Aspect: biological process
Evidence codes: IBA biological aspect of ancestor; IDA direct assay; IEA electronic annotation; IGI genetic interaction; IMP mutant phenotype; ISS sequence or structural similarity

Any process that activates or increases the frequency, rate or extent of dendrite morphogenesis.

Genes annotated directly (10):
- CAPRIN1 (cell cycle associated protein 1): involved in, ISS; IEA
- CAPRIN2 (caprin family member 2): involved in, ISS
- CDKL3 (cyclin dependent kinase like 3): involved in, IBA
- CDKL5 (cyclin dependent kinase like 5): involved in, ISS
- CUL7 (cullin 7): involved in, IGI with UniProtKB:D3ZEF4 (occurs in cerebellar granule cell) PMID:21572988; ISS
- CUX1 (cut like homeobox 1): involved in, ISS (occurs in cortical layer II; occurs in cortical layer III)
- CUX2 (cut like homeobox 2): involved in, ISS (occurs in cortical layer II; occurs in cortical layer III); IEA
- FBXW8 (F-box and WD repeat domain containing 8): involved in, IDA (occurs in cerebellar granule cell) PMID:21572988; ISS (occurs in cerebellar granule cell)
- OBSL1 (obscurin like cytoskeletal adaptor 1): involved in, IMP (occurs in cerebellar granule cell) PMID:21572988; IBA; IEA
- SS18L1 (SS18L1 subunit of BAF chromatin remodeling complex): involved in, IBA

Genes annotated directly: involved in, IEA (8):
ANAPC2 TBC1D24 PARP6 EPHA4 ANKRD27 NUMBL RAB21 FZD4

Further genes annotated to more specific terms (15):
- BAIAP2 (BAR/IMD domain containing adaptor protein 2)
- LRP8 (LDL receptor related protein 8)
- PTPRD (protein tyrosine phosphatase receptor type D)
- SLC30A1 (solute carrier family 30 member 1)
- EEF2K (eukaryotic elongation factor 2 kinase)
- DHX36 (DEAH-box helicase 36)
- RELN (reelin)
- GPRASP3 (G protein-coupled receptor associated sorting protein family member 3)
- MAPRE3 (microtubule associated protein RP/EB family member 3)
- CAMK2B (calcium/calmodulin dependent protein kinase II beta)
- PAFAH1B1 (platelet activating factor acetylhydrolase 1b regulatory subunit 1)
- EPHB2 (EPH receptor B2)
- STAU2 (staufen double-stranded RNA binding protein 2)
- DBN1 (drebrin 1)
- IL1RAPL1 (interleukin 1 receptor accessory protein like 1)

Identifier: GO:0050775
Synonyms: up regulation of dendrite morphogenesis; up-regulation of dendrite morphogenesis; upregulation of dendrite morphogenesis
Parent terms: is a positive regulation of cell morphogenesis; is a positive regulation of cell projection organization; is a regulation of dendrite morphogenesis; is a positive regulation of neurogenesis
Regulates: positively regulates dendrite morphogenesis
Child terms with annotated genes: positive regulation of dendritic spine morphogenesis (18)
